Gene list: potassium ion export
Species: Homo sapiens
Database: Harmonizome dataset GO Biological Process Annotations
Description: The directed movement of potassium ions out of a cell or organelle. (Gene Ontology, GO_0071435)
Link: http://amigo.geneontology.org/amigo/term/GO:0071435
Set type: biological process
Association: gene-biological process associations from curated gene annotations
Measurement: association by literature curation

Genes (10):
KCNA5, KCND3, KCNE1, KCNE2, KCNE5, KCNH2, KCNIP2, KCNK18, KCNN4, KCNQ1
